Organism: Danio rerio
Source: Gene Ontology annotations
Aspect: biological process
Evidence codes: IBA biological aspect of ancestor; IEA electronic annotation; IGI genetic interaction; IMP mutant phenotype; ISS sequence or structural similarity

Genes annotated directly (13):
- b4galt7 (beta-1,4-galactosyltransferase 7): acts upstream of or within, IMP PMID:31862401
- ext1c (exostoses (multiple) 1c): involved in, ISS; IEA
- uxs1 (UDP-glucuronate decarboxylase 1): acts upstream of or within, IMP PMID:20226781; IGI with ZFIN:ZDB-GENO-121010-7, ZFIN:ZDB-GENO-121129-2 PMID:22869369; IMP PMID:22869369
- hs3st1l1: involved in, IEA
- ext2 (exostosin glycosyltransferase 2): acts upstream of or within, IMP PMID:15603738; IGI with ZFIN:ZDB-GENO-121010-7, ZFIN:ZDB-GENO-121129-2 PMID:22869369; IMP PMID:22869369; IMP PMID:36092694 | involved in, IEA
- glceb (glucuronic acid epimerase b): involved in, IEA; IBA
- ext1a (exostosin glycosyltransferase 1a): involved in, ISS; IEA
- b3gat3 (beta-1,3-glucuronyltransferase 3 (glucuronosyltransferase I)): acts upstream of or within, IMP PMID:22869369
- hs3st1 (heparan sulfate-glucosamine 3-sulfotransferase 1): involved in, IEA
- csgalnact1a (chondroitin sulfate N-acetylgalactosaminyltransferase 1a): acts upstream of or within, IGI with ZFIN:ZDB-MRPHLNO-121011-1, ZFIN:ZDB-MRPHLNO-121129-1 PMID:22869369
- csgalnact2 (chondroitin sulfate N-acetylgalactosaminyltransferase 2): acts upstream of or within, IGI with ZFIN:ZDB-MRPHLNO-121011-1, ZFIN:ZDB-MRPHLNO-121129-1 PMID:22869369
- extl3 (exostosin like glycosyltransferase 3): acts upstream of or within, IMP PMID:15603738; IMP PMID:22869369 | involved in, IEA
- ext1b (exostosin glycosyltransferase 1b): involved in, ISS; IEA

Genes annotated directly: involved in, IBA; IEA (4):
- ndst1b (N-deacetylase/N-sulfotransferase (heparan glucosaminyl) 1b)
- ndst2a (N-deacetylase/N-sulfotransferase (heparan glucosaminyl) 2a)
- ndst1a (N-deacetylase/N-sulfotransferase (heparan glucosaminyl) 1a)
- xylt2 (xylosyltransferase II)

Genes annotated directly: involved in, IBA (6):
hs2st1b, hs6st3a, hs6st1b, hs6st1a, hs6st2, hs6st3b

GO term: heparan sulfate proteoglycan biosynthetic process
The chemical reactions and pathways resulting in the formation of heparan sulfate proteoglycans, which consist of a core protein linked to a heparan sulfate glycosaminoglycan. The heparan sulfate chain is composed of the repeating disaccharide unit beta-(1,4)-N-acetyl-D-glucosamine-alpha-(1,4)-hexuronic acid, the former being either sulfated or deacetylated on its amino group as well as sulfated on one of its hydroxyl groups, and the latter being e a mixture of sulfated and nonsulfated D-glucuronic and L-iduronic acids. Heparan sulfate chains are covalently linked to serine/threonine residues (O-linked) of the core protein via a tetrasaccharide linker sequence (xylose-galactose-galactose-glucuronate).
Identifier: GO:0015012
Synonyms: heparan sulfate proteoglycan anabolism; heparan sulfate proteoglycan biosynthesis; heparan sulfate proteoglycan formation; heparan sulfate proteoglycan synthesis; heparan sulphate proteoglycan biosynthesis; heparan sulphate proteoglycan biosynthetic process
Parent terms: is a proteoglycan biosynthetic process; is a heparan sulfate proteoglycan metabolic process; is a protein O-linked glycosylation via xylose
